# cilia length decreased

Organism: Caenorhabditis elegans
Source: WormBase phenotype annotations

Animals exhibit a reduction in the length of the microtubule-based dendritic projections extending from the cell body, compared to that observed in control animals.

Genes whose perturbation gives this phenotype (4):
- dyf-11 (TRAF3-interacting protein 1): (allele) WBPaper00031375
- mksr-2 (B9 domain-containing protein 2): (allele) WBPaper00060708
- pmp-4 (ABC transporter domain-containing protein): (allele) WBPaper00060821
- wdr-60 (WD Repeat protein): (allele) WBPaper00062114

Identifier: WBPhenotype:0002472
Synonyms: cilium length decreased
Parent terms: is a cilia length variant
